autosomal recessive combined immunodeficiency due to complete IL6ST deficiency
Homo sapiens, GenCC gene-disease validity submissions

Identifier: MONDO:0958115

Genes (1):
- IL6ST (interleukin 6 cytokine family signal transducer): supportive (autosomal recessive, Orphanet) PMID:35748970
